# Bardet-Biedl syndrome 19

Organism: Homo sapiens
Source: GenCC gene-disease validity submissions

Genes (1):
- IFT27 (intraflagellar transport 27): limited (autosomal recessive, Ambry Genetics); strong (autosomal recessive, Labcorp Genetics (formerly Invitae)) PMID:24488770 PMID:25446516; limited (autosomal recessive, G2P) PMID:24488770; strong (autosomal recessive, PanelApp Australia) PMID:24488770 PMID:25443296

Identifier: MONDO:0014447
